abnormal vagus nerve morphology
Mus musculus, Mouse Genome Informatics, Mammalian Phenotype annotations of single-gene genotypes

any structural anomaly of the autonomic, sensory and motor axons of the tenth cranial nerve; it is primarily sensory but also has visceromotor components; it originates in the brain stem and controls many autonomic functions of the heart, lungs, stomach, pharynx, larynx, trachea, esophagus and other gastrointestinal tract components, and also controls some motor functions such as speech; the sensory branches mediate sensation from the pharynx, larynx, thorax and abdomen; it also innervates taste buds in the epiglottis

Identifier: MP:0001074
Synonyms: abnormal CN-X morphology; abnormal vagal nerve morphology
Parent terms: is a abnormal cranial nerve morphology
Child terms with annotated genes: fusion of glossopharyngeal and vagus nerve (12); absent vagus nerve (1); vagus nerve compression (1); thin vagus nerve (1); abnormal vagus nerve topology (6)

Genes whose perturbation gives this phenotype (18):
- Chd7 (chromodomain helicase DNA binding protein 7): Chd7<Gt(XK403)Byg>/Chd7<+> PMID:19855134
- Cln8 (CLN8 transmembrane ER and ERGIC protein): Cln8<mnd>/Cln8<mnd> PMID:3783318
- Dst (dystonin): Dst<Tg4>/Dst<Tg4> PMID:16289886
- Egr2 (early growth response 2): Egr2<tm1Pch>/Egr2<tm1Pch> PMID:7903221
- Erbb2 (erb-b2 receptor tyrosine kinase 2): Erbb2<tm1Gne>/Erbb2<tm1Gne> PMID:9362461; Erbb2<tm1Haus>/Erbb2<tm1Haus> PMID:7477377
- Fbln1 (fibulin 1): Fbln1<Gt(XST011)Byg>/Fbln1<Gt(XST011)Byg> PMID:18538758
- Grb2 (growth factor receptor bound protein 2): Grb2<tm1Paw>/Grb2<tm2Paw> PMID:11369229
- Hoxa1 (homeobox A1): Hoxa1<tm1Ipc>/Hoxa1<tm1Ipc> PMID:1680563; Hoxa1<tm1Mrc>/Hoxa1<tm1Mrc> PMID:1346922; Hoxa1<tm1Rez>/Hoxa1<tm1Rez> PMID:15367676
- Hoxa2 (homeobox A2): Hoxa2<tm1Grid>/Hoxa2<tm1Grid> PMID:7903600
- Hoxb (homeobox B cluster): Hoxb<tm1Brd>/Hoxb<tm1Brd> PMID:10885747
- Megf8 (multiple EGF-like-domains 8): Megf8<tm1.1Ddg>/Megf8<tm1.1Ddg> PMID:24052814
- Nkx2-9 (NK2 homeobox 9): Nkx2-9<tm1Hha>/Nkx2-9<tm1Hha> PMID:12571110
- Nrg1 (neuregulin 1): Nrg1<tm1Leth>/Nrg1<tm1Leth> PMID:8643489
- Phox2b (paired-like homeobox 2b): Phox2b<tm1Jbr>/Phox2b<tm1Jbr> PMID:10704382
- Plxna4 (plexin A4): Plxna4<tm1Hfu>/Plxna4<tm1Hfu> PMID:15814794
- Sema3a (sema domain, immunoglobulin domain (Ig), short basic domain, secreted, (semaphorin) 3A): Sema3a<tm1.1Tyag>/Sema3a<tm1.1Tyag> PMID:9331345
- Slc5a3 (solute carrier family 5 (inositol transporters), member 3): Slc5a3<tm1Skc>/Slc5a3<tm1Skc> PMID:16174787
- Tbx1 (T-box 1): Tbx1<tm1Bld>/Tbx1<tm1Bld> PMID:11971873

Further genes annotated to more specific terms (14):
- Aldh1a2 (aldehyde dehydrogenase family 1, subfamily A2)
- Atg16l1 (autophagy related 16 like 1)
- B9d2 (B9 protein domain 2)
- Brd2 (bromodomain containing 2)
- Cfap53 (cilia and flagella associated protein 53)
- D930028M14Rik (RIKEN cDNA D930028M14 gene)
- Gbx2 (gastrulation brain homeobox 2)
- Gm5544 (predicted gene 5544)
- Hoxa3 (homeobox A3)
- Hoxb3 (homeobox B3)
- Kifbp (kinesin family binding protein)
- Lmo4 (LIM domain only 4)
- Morc2a (microrchidia 2A)
- Rpgrip1l (Rpgrip1-like)
